# usp (ultraspiracle)

Organism: Drosophila melanogaster
Source: TransmiR v3, literature

Activated microRNAs (2):
- dme-mir-275: S2 cells, ChIP, Luciferase reporter assay; PMID 34155112
- dme-mir-305: S2 cells, ChIP, Luciferase reporter assay; PMID 34155112
